# MICU2

Organism: Homo sapiens
Source: miEAA, miRTarBase mature

microRNAs (2):
- hsa-miR-16-5p
- hsa-miR-26b-5p
